Organism: Sus scrofa
Source: Gene Ontology annotations
Aspect: molecular function
Evidence codes: IEA electronic annotation

Genes annotated directly (1):
- NR3C1: enables, IEA

GO term: nuclear glucocorticoid receptor activity
A nuclear receptor activity regulated by glucocorticoid binding and modulating the transcription of specific gene sets transcribed by RNA polymerase II.
Identifier: GO:0004883
Parent terms: is a nuclear steroid receptor activity
